# IDH2

Organism: Homo sapiens
Source: Harmonizome dataset Pathway Commons Protein-Protein Interactions
Set type: interacting protein
Association: protein-protein associations from low-throughput or high-throughput protein-protein interaction data
Measurement: association by data aggregation

isocitrate dehydrogenase 2 (NADP+), mitochondrial. Isocitrate dehydrogenases catalyze the oxidative decarboxylation of isocitrate to 2-oxoglutarate. These enzymes belong to two distinct subclasses, one of which utilizes NAD(+) as the electron acceptor and the other NADP(+). Five isocitrate dehydrogenases have been reported: three NAD(+)-dependent isocitrate dehydrogenases, which localize to the mitochondrial matrix, and two NADP(+)-dependent isocitrate dehydrogenases, one of which is mitochondrial and the other predominantly cytosolic. Each NADP(+)-dependent isozyme is a homodimer. The protein encoded by this gene is the NADP(+)-dependent isocitrate dehydrogenase found in the mitochondria. It plays a role in intermediary metabolism and energy production. This protein may tightly associate or interact with the pyruvate dehydrogenase complex. Alternative splicing results in multiple transcript variants. [provided by RefSeq, Feb 2014] (NCBI Entrez Gene Database, 3418)

Genes (625):
AARS1, ABAT, ABCD1, ABCF1, ACAA1, ACAD9, ACADM, ACLY, ACO2, ACOT8, ACTB, ACTC1, ACTG1, ACTG2, ACTN1, ACTN2, ACTN3, ACTN4, ADH5, ADK, ADNP, ADRB2, AFG3L2, AGPAT5, AHCY,
AHNAK, AIMP1, ALAD, ALDH18A1, ALDH1L2, ALDH2, ALDOA, ALDOC, ANP32A, ANP32B, ANXA2, AP1B1, AP2B1, AP3B1, AP3D1, APEH, APEX1, ARF1, ARHGAP1, ARHGAP4, ARHGEF2, ARHGEF7, ARID4A, ARID4B, ARID5B,
ARPC4, ASNS, ATAD1, ATAD3A, ATAD3C, ATG7, ATIC, ATL3, ATP1A1, ATP1A2, ATP1A3, ATP1A4, ATP2A1, ATP2A2, ATP2A3, ATP2B1, ATP2B2, ATP2B3, ATP2B4, ATP4A, ATP5F1B, ATP6V1A, ATP6V1B2, ATP6V1H, ATXN10,
BABAM2, BAG6, BBX, BCL11A, BCL11B, BEND3, BRMS1, BRMS1L, BUB3, BZW1, BZW2, CAD, CAMK2D, CAND1, CANX, CAP1, CAPN2, CAPZA1, CARD9, CARS1, CAT, CCT2, CCT3, CCT5, CCT6A,
CCT7, CCT8, CDC37, CDC73, CDK2, CDK2AP1, CDK5, CDYL, CFL1, CHD3, CHD4, CHI3L1, CKAP4, CLGN, CLIC1, CLTC, CLTCL1, CNDP2, CNOT10, CNOT11, CNOT3, COLGALT1, COPA, COPB1, COPB2,
COPE, COPG1, COPG2, CORO7, CPSF6, CPT1A, CS, CSDE1, CSE1L, CSNK2A1, CSNK2B, CSTF3, CTBP1, CTPS1, CTPS2, CTSD, CTTN, CUL3, CUL4A, CUL4B, CYFIP1, CYFIP2, CYRIA, CYRIB, DAGLB,
DARS1, DCPH1, DCTN2, DDB1, DDOST, DDX3X, DHCR24, DHCR7, DHX15, DHX29, DHX9, DLST, DNAJA1, DNAJA2, DNAJC9, DNM1, DNM1L, DNM2, DNM3, DNTTIP1, DOCK8, DPYSL2, DSP, DTD1, DYNC1H1,
DYNC1I2, DYNC1LI2, ECPAS, EEF1A1, EEF1A2, EEF1D, EEF1G, EEF2, EFTUD2, EHMT2, EIF3B, EIF3D, EIF3F, EIF3H, EIF4A1, EIF4A2, EIF4G1, EIF4G3, ELMO2, EMSY, ENO1, ERGIC3, ERLIN1, ERLIN2, ESD,
ESYT1, ESYT2, ETFA, EXOC5, EZR, FAF2, FAR1, FASN, FDFT1, FERMT2, FIS1, FKBP1A, FKBP8, FLNA, FLNB, G6PD, GALK1, GANAB, GAPDH, GARS1, GART, GATAD1, GATAD2A, GATAD2B, GFPT1,
GFPT2, GMPS, GNA12, GNA13, GNAI2, GNAI3, GNAL, GNAO1, GNAS, GNAT3, GOT1, GPI, GRK2, GRK3, GSE1, GSN, GTF3C4, HADHA, HADHB, HARS1, HAT1, HDAC1, HDAC2, HDHD5, HDIP1,
HEATR3, HEBP2, HMG20A, HMG20B, HNRNPA2B1, HNRNPD, HNRNPH1, HNRNPK, HNRNPM, HNRNPR, HSP90AA1, HSP90AA2P, HSP90AA4P, HSP90AB1, HSP90AB2P, HSP90AB4P, HSP90B1, HSPA1B, HSPA5, HSPA8, HSPA9, HSPB1, HSPD1, HSPE1, HSPH1,
HUWE1, HYOU1, IARS1, IDH1, IKBIP, IKBKB, IKBKG, IKZF1, IKZF2, ILKAP, IMMT, IMPDH2, ING1, ING2, INPP4B, IPO5, IPO7, IPO8, IPO9, IQGAP1, ITGB2, JUP, KARS1, KCTD12, KDM1A,
KDM5A, KHSRP, KIF5A, KIF5B, KIF5C, KLC1, KPNA1, KPNA3, KPNA4, KPNA6, KPNB1, KRT10, KRT18, KRT19, KRT77, KRT8, KTN1, KYNU, LANCL1, LARS1, LCP1, LDHA, LMAN2, LPCAT1, LPCAT2,
LRPPRC, LRRC8C, M6PR, MAPK1, MARK2, MARS1, MBD2, MBD3, MCM2, MCM4, MCM5, MCM6, MDH2, MDM2, MED14, MIDEAS, MIER1, MIER2, MIER3, MOGS, MSH2, MTA1, MTA2, MTA3, MTHFD1,
MYH10, MYH9, MYO1E, MYO1F, NACA, NCAPG, NCKAP1L, NCSTN, NDUFS1, NEDD8, NEK9, NHERF1, NIBAN1, NIF3L1, NME1, NME2, NOMO1, NONO, NPEPPS, NPM1, NRDC, NSDHL, NSF, NUCLEOLIN, NUMA1,
OGDH, OGDHL, OLA1, OPA1, OPLAH, OTUB1, OTULINL, OXSR1, P4HB, PABPC1, PABPC3, PABPC4, PAICS, PCBP1, PCBP2, PCK2, PDCD6IP, PDHA1, PDHB, PDIA3, PDIA4, PDIA6, PFDN2, PFDN5, PFDN6,
PFKL, PFKP, PFN1, PGK1, PGM2, PHF12, PHF21A, PHGDH, PKLR, PKM, PLAA, PLCB3, PLIN3, PLOD1, PLS1, PLS3, POLD1, PPA2, PPP1CA, PPP1CB, PPP1CC, PPP2CB, PPP2R2A, PPP2R2D, PPT1,
PRDX1, PRDX2, PRDX3, PRDX6, PRKACA, PRKACB, PRKAG1, PRKAR2A, PRKCD, PRKDC, PRMT1, PRMT5, PRPF8, PRR4, PRXL2A, PSMA5, PSMA7, PSMB2, PSMC1, PSMC3, PSMC4, PSMC5, PSMC6, PSMD1, PSMD11,
PSMD12, PSMD13, PSMD14, PSMD2, PSMD3, PSMD6, PSMD7, PTK2B, PUS1, PWWP2A, PYGB, PYGL, QARS, RAB10, RAB1A, RAB7A, RACK1, RAN, RAP2C, RARS1, RB1, RBBP4, RBBP7, RCOR1, RCOR2,
RCOR3, RERE, RNH1, RNPEP, RPL18, RPL31, RPLP0, RPS10, RPS11, RPS14, RPS16, RPS19, RPS2, RPS24, RPS25, RPS6KA1, RPS6KA2, RPS6KA3, RPS7, RREB1, RRM1, RTCB, RUVBL1, SAP130, SAP30,
SAP30L, SARS1, SART3, SCAMP3, SCCPDH, SCFD2, SCYL1, SDHA, SEC22B, SEC23A, SEC23B, SEC63, SERPINB8, SERPINH1, SF3A1, SF3B1, SFXN3, SH3BP1, SHMT2, SIN3A, SIN3B, SINHCAF, SLC1A5, SLC25A12, SLC25A13,
SLC25A24, SLC2A4, SLC3A2, SLC7A5, SMARCB1, SPTAN1, SQOR, SRPRA, SSBP1, STAT3, STXBP2, SUDS3, SUMO1, SUN2, SURF4, SYNCRIP, SYNE1, TAGLN2, TARS1, TBL1XR1, TECR, TIMM44, TIMM50, TKT, TMED10,
TMPO, TMX1, TNPO1, TNPO2, TNRC18, TPI1, TPM1, TPP1, TRAP1, TRERF1, TRIM25, TRIM28, TRIP13, TRMT61A, TUBA1A, TUBA1B, TUBA1C, TUBA3C, TUBAL3, TUBB, TUBB1, TUBB2A, TUBB3, TUBB4A, TUBB4B,
TUBB8, TUFM, TXN, UBA1, UBA7, UBC, UBE2L3, UBE3C, UGDH, UQCRC2, USP15, VARS1, VBP1, VCL, VCP, VDAC2, VPS35, VPS45, WASHC5, WDR1, WDR5, WDR77, XPO1, XPO4, XPO5,
XPO7, XPOT, XRCC4, XRCC5, XRCC6, YBX1, YBX3, YWHAB, YWHAE, YWHAZ, ZBTB2, ZMPSTE24, ZMYM2, ZMYM3, ZMYND8, ZNF217, ZNF512B, ZNF516, ZNF521, ZNF592, ZNF609, ZNF687, ZNF827, ZNFX1, ZWILCH

Link: http://www.ncbi.nlm.nih.gov/gene/3418
